Organism: Homo sapiens
Source: Harmonizome dataset HMDB Metabolites of Enzymes
Set type: metabolite
Association: protein-metabolite associations by manual literature curation
Measurement: association by literature curation

Genes (34):
LIPF CD36 APOA5 CPT1A PNLIPRP1 APOA4 MGLL MTTP PNPLA4 LPL PNLIPRP2 APOE APOB PNLIP CES1 MOGAT3 MOGAT1 CPT1B LIPG P4HB LIPC MOGAT2 APOC3 PLB1 SLC27A1
DGAT1 APOA1 CEL CPT2 LIPE DGAT2 LIPA CETP PNPLA3

Set: TG(20:4(5Z,8Z,11Z,14Z)/20:5(5Z,8Z,11Z,14Z,17Z)/22:5(7Z,10Z,13Z,16Z,19Z))
Link: http://www.hmdb.ca/metabolites/HMDB54306
